# junctional membrane complex

Organism: Caenorhabditis elegans
Source: Gene Ontology annotations
Aspect: cellular component
Evidence codes: IBA biological aspect of ancestor; IEA electronic annotation

Complex formed in muscle cells between the membrane of the sarcoplasmic reticulum and invaginations of the plasma membrane (T-tubules).

Genes annotated directly (1):
- jph-1 (Junctophilin-1): part of, IEA; IBA

Identifier: GO:0030314
Parent terms: is a protein-containing complex; part of sarcoplasm
